PMC9538974-JCB 202111137 TableS3.xlsx-AD16 EX527 Up Genes GO BP-Unnamed 93
Homo sapiens, Enrichr library Rummagene signatures

Study: PMC9538974
Set type: gene sets mined from supplementary tables of open-access papers
Resource: https://rummagene.com/

Labelled up (20):
ATP6V1C1, CD47, CSRP1, EIF4EBP2, GNA12, HIP1R, IGFBP3, LIMK1, MALT1, MAVS, NLGN2, PLIN2, PLXND1, RERE, SETX, SH3RF2, TMEM63A, WDR1, ZBTB7A, ZSWIM8
